# regulation of cellular amine metabolic process

Organism: Homo sapiens
Source: Harmonizome dataset GO Biological Process Annotations 2015
Set type: biological process

Any process that modulates the frequency, rate or extent of the chemical reactions and pathways by which individual cells transform amines. (Gene Ontology, GO_0033238)

Genes (407):
GREM1, CAV1, EPHA7, CSF3, PLK1, IFNA6, CCK, CD3E, CBLC, IL24, HGF, SNX6, CRIPTO, PINK1, RACK1, PSMB3, PPP2R1A, SFRP2, MAOB, PSMD2, PSMA6, RICTOR, TAF7, PLCL1, PRKD2,
PSMD5, IL12B, CREBL2, SIRT2, WNT3A, GPD1L, GATA1, TBK1, CTCF, IWS1, BRAF, PSMB6, LIF, CEP43, HRC, HTR2A, AKT1, PDE1B, GCG, PSMB1, COMT, PAX8, MLXIPL, ERBB4, LDLR,
PTPN6, NQO1, IFNE, BHMT, SPRY2, ATCAY, GAS6, NRP1, PSME2, PRKCE, PTPN1, HPRT1, RAPGEF3, ITGA5, PAK2, DRD1, TNK2, PSMD13, DMD, INPP5K, HES5, ITGB1, PLPP3, GPRC5B, IFNL1,
ARHGEF2, PPP1R15A, VTN, SNTA1, AFAP1L2, PPP2CA, PSMA7, KMT2A, BCAR3, CDC42, SAMSN1, HPX, PSMD7, PHIP, DUOXA2, STK11, PDGFD, PSMC1, PSMC4, ARID5A, EFNA5, HYAL2, SIRT1, ZFYVE28, BRD7,
NFE2, MLST8, NR4A2, IFNA2, PRKCZ, PSMC5, MTOR, ARRB1, APOC1, RAP2C, BCL2, ABL1, THBS4, SPI1, PDCL3, PARK7, FNIP1, ACSL3, PPM1F, BDKRB2, FBXW7, PSEN1, PDCD10, EPO, LPCAT1,
PSMA8, IFNW1, IFNA16, SET, CSF2, RAF1, TREM2, KITLG, PRKD1, PSMA2, PDE4D, PRKCD, SHC1, APP, ANGPT1, ADIPOQ, INS, BMP7, EFNA1, TWIST1, NOC2L, PTPN2, LYN, PDGFB, CHEK1,
CD44, RIPK2, RPS6KA5, IFNA5, AXIN1, WNK3, PSMB2, NOS1, DOK7, FGF7, LACRT, ADRA2A, DUOXA1, FNIP2, IL12A, GATA3, IL23A, CNTF, CD4, RELN, ADORA1, ITGB3, PLCL2, OAZ3, RUVBL2,
ANGPT4, IBTK, IFNA10, TGFA, PSMA5, MECP2, CCL5, ADRA2C, PSMB8, PPEF2, IL20, RPS6KA4, KIT, ARL2BP, PSMD10, IL15, PIK3CA, PSMD3, NCK2, PSME3, DKK1, PDGFA, PSMB4, SNAI2, IFNA14,
IL21, AZIN1, GH1, HTR1A, ERRFI1, PSMD4, ISL1, NR1H4, BDNF, IL2, PDGFRB, NOD2, TEK, IFNA7, SPRED2, JAK2, PDGFC, GHRL, IL4, WNT5A, LEP, MIF, FLT3, EREG, CD24,
RAP2B, CHRNB2, SPINK1, FCER1A, PNKD, ERCC6, CHI3L1, SOX4, PPARGC1A, OPRD1, SYK, IFNA8, TNF, ABI1, ZGPAT, HES1, IL22RA2, EHD4, PTK6, MAPK1, ITGB2, PSMC2, SOCS4, GHR, PYGO2,
AKAP9, SPTBN4, BAG4, APLP2, SIN3A, EID1, PSMC3, DVL2, IGF1, DOCK7, PSMB10, ACE, SEMA4D, SPRED1, CAB39, HPN, PARD3, HAX1, HRG, FLCN, LRRK1, DDIT4, MUC1, NTF3, PSMD8,
NCK1, MAPK3, NTRK2, IFNB1, VEGFA, GSK3A, IFNA17, PSMD12, FGF10, GPR37, PSMD9, PSMB7, NEURL1, SCARB1, TNFRSF14, DMRTC2, PAOX, PSMA1, ATG7, GSK3B, TGFB1, CSF1R, TP53, TMEM102, ODC1,
IFNA4, PSME1, IFNA21, PSMD11, IL3, PSMB5, SRCIN1, VEGFC, UNC119, SNCA, GATA2, TXN, BAX, PRKCA, HDAC5, ARRB2, ADRA2B, PRKAG2, CD80, PTK2B, PSMA4, BAK1, IL13, EGF, DMTN,
OSM, CAMK1, ATG5, NTRK3, ADAM17, ICAM1, SOCS1, PSMD14, AVP, IL1B, IL6R, TACR3, CD74, ERBB3, LCK, CRLF1, CTBP1, PSMD6, FOXP3, AGT, PSME4, SH3BP5, OAZ2, KLF15, PSMC6,
IL5, ARAF, PSMB11, SFRP1, IL31RA, PSMD1, CD300A, PSMB9, CAPRIN2, CD36, MYOCD, WBP2, NAP1L2, ATP2B4, IFNK, EGFR, SOCS5, TENM1, DRD4, CD81, CEMIP, CSPG4, CD40, PFN2, BRCA1,
NOS1AP, IL6ST, IL6, NF2, UCN, SMYD3, PAXIP1, MVP, PSMF1, SMAD7, FGFR3, TNFRSF1A, IL18, EPGN, MAD2L2, TERF2IP, LRP8, CTF1, PAQR3, CLCF1, SLC6A3, INPP5J, LATS1, PSMA3, IL11,
IFNG, CNKSR3, IL23R, PSEN2, OAZ1, IGF2, PAK1

Link: http://amigo.geneontology.org/amigo/term/GO:0033238
